# Oligodontia of primary teeth

Organism: Homo sapiens
Source: Human Phenotype Ontology gene annotations

Reduced number of primary teeth.

Genes in whose patients this phenotype was looked for and not seen (1):
- PAX9 (paired box 9): tooth agenesis, selective, 3 (OMIM:604625, 0/16)

Identifier: HP:0012225
Synonyms: Failure of development of some deciduous teeth; Failure of development of some primary teeth; Partial anodontia of deciduous teeth; Partial anodontia of primary teeth
Parent terms: is a Oligodontia
